# integrin alphaL-beta2 complex

Organism: Xenopus tropicalis
Source: Gene Ontology annotations
Aspect: cellular component
Evidence codes: IBA biological aspect of ancestor

An integrin complex that comprises one alphaL subunit and one beta2 subunit.

Genes annotated directly (1):
- itgal (integrin subunit alpha L): part of, IBA

Identifier: GO:0034687
Synonyms: alphaL-beta2 integrin complex
Parent terms: is a integrin complex
